Organism: Homo sapiens
Source: Enrichr library Rare Diseases AutoRIF ARCHS4 Predictions
Set type: genes associated with a disease
Resource: https://amp.pharm.mssm.edu/geneshot/

Genes (200):
DDX21, VRK1, RAN, CHAF1A, NEMP1, TMPO, CCNA2, XRCC5, EML4, PPAT, NUSAP1, STIL, PRC1, PTGES3, HNRNPC, NPM1, TOP2A, CDC6, SLC2A3, GART, SUPT16H, ECT2, PDIA6, CENPU, PSAT1,
NUP153, IGF2BP1, C13orf42, TTK, MGME1, SNRPB, UNG, EXO1, TRIM71, GINS1, DTL, G3BP1, UNC93A, ZFP42, RFWD3, NASP, KIF22, TIMCC, RFC3, CENPE, KPNA2, SEPHS1, DCP2, HNRNPF, NR6A1,
NCAPG, HELLS, INCENP, RCC2, ARHGAP11A, MELK, NONO, GDI2, NDC1, KIF23, KIF14, CCNB1, KIFC1, PSMA3, KIF4A, KIF11, CCT5, CDCA7, ZWINT, MCM3, AK4, SNX5, PAICS, PLK4, MCM5,
HJURP, EIF2S3, TICRR, IDH1, AHCY, FANCI, SLC26A6, PARP1, FANCD2, LRPPRC, POLA1, ERCC6L, MAD2L1, CIP2A, NCAPH, ABCE1, GMNN, CDC25C, GINS2, KIF20B, SMC4, CDC20, HSPD1, TACC3, BIRC5,
DEPDC1B, CSE1L, SLC7A3, PLK1, ESPL1, DSCC1, DKC1, PRDX3, FEN1, NUP50, HEATR1, MCM7, FBXO5, MIS18A, SLC25A13, PARPBP, KIF2C, SERBP1, FZD5, MRPL37, PGAM1, SKP2, CCT3, NUP205, HNRNPA2B1,
WDHD1, DEPDC1, PA2G4, SRPK1, CCT7, NCAPD3, SKA3, MCM4, MYBL2, DDIAS, CDCA5, PFAS, SMC2, RAD54L, ATIC, KIF20A, TFAM, RRM2, BUB1B, KIF15, AURKB, ATAD2, LDHB, CCNB2, RRM1,
H2AZ1, CDC45, BUB1, TSR1, TPX2, NCAPD2, USP44, CNOT1, NCAPG2, CCT8, MCM10, RFC4, NAA50, SRSF1, NOLC1, MCM2, TERF1, CCT4, ASPM, L1TD1, SMLR1, SLC25A5, PRPF40A, RAD51AP1, HAUS4,
IARS1, LBR, IPO5, LMNB1, STK26, SAE1, MASTL, ANAPC1, SHCBP1, ORC1, CCT6A, SF3A3, XRCC6, PRDX1, CRIPTO, CDCA2, NUDT15, MCM6, CDC25A, SPAG5, ILF2, SINHCAF, HSP90AB1, SLC16A1, BRCA2

Gene list: Mediastinal endodermal sinus tumors
